# SK-ES-1

Organism: Homo sapiens
Source: Enrichr library DepMap WG CRISPR Screens Broad CellLines 2019
Set type: genes whose CRISPR knockout reduces the fitness of a cancer cell line
Resource: https://depmap.org/

Genes (338):
INHBE, MAEA, CCL16, NEK2, GPI, NGLY1, TADA1, CDK5RAP2, GABPB1, TAF3, FAM86C1P, BRMS1, STN1, MSL1, MRPL23, ATP5MG, SNRPB2, RHEB, BAZ1B, SLC34A3, EP300, BCL2L2, NDUFA10, STT3A, ABT1,
YAF2, SLC25A28, MARCKSL1, CCP110, CCDC144NL, CNPY2, TBC1D30, NDUFB9, BRD1, INO80B, PRAMEF17, WDR59, IGSF3, ZNF506, KMT5A, PPME1, KBTBD2, OXA1L, MEX3A, H2AC11, CDKN1B, NMNAT1, ATP13A1, PGPEP1, MYG1,
BOLA2, PRP4K, DPPA2, TIPARP, GOT2, NHEJ1, KIF20A, POLG, TRPV2, SSB, PTAR1, FRG1, RFFL, NPIPA5, LENG1, ESCO2, PLEKHN1, NOCT, IRS2, GLRX3, SMARCD1, DNAJC19, KCNK12, MTERF3, SMARCA5,
FDX1, SV2A, SMARCA4, CIMIP2A, FABP5, TADA2B, ARF3, MTRFR, GPHRA, MRPS2, CEP97, MYT1L, SYT15, NFATC2IP, TBP, NUP58, NDUFS3, MYF5, ZNF599, TEPSIN, ZNF629, ZSWIM7, ZCCHC7, UMOD, BPTF,
ATIC, NXT1, COG6, RNASEH2A, KHDC1, SLX1A, DDX28, XRCC1, ATP5PF, NSUN4, ACOT12, CCNC, COQ7, MASP2, TRMT61A, CLK2, MAP3K11, SAP130, PIAS4, SLC16A1, TRIT1, PDCL, ACD, TULP1, MAN1A2,
KIF22, COIL, SYNCRIP, GATB, SMUG1, RIF1, EXOC2, EIF3J, ANKS6, KIF2C, RPIA, CTU1, OLFML2A, TMT1A, SCARB1, ZEB2, OR8A1, H2AJ, THAP3, LRRC37A2, OPA1, PCM1, GPX8, HOXB7, ACTR5,
DDX39B, WDR54, IGF1R, GIPC2, ICAM5, TENT4B, TWF1, RGS3, PDS5A, MED15, CDK12, LARP4, ABCB10, MIGA2, RELA, SLC35B2, ST13, FAM162B, MPV17L2, SETX, KRTAP10-1, SLX9, WDR83, INS, H1-3,
GPR137C, MRM2, WARS2, ENSA, PNISR, ZCCHC17, CYP26C1, ELOA, ABCG1, COX11, CEP152, SCNM1, IL1A, KCNJ12, REXO2, CXXC4, PERP, MYO15A, ARID2, TAF4, SAMD12, TRIM49C, CPAMD8, KYAT1, RFC1,
CDK13, COG7, RPUSD4, SPIN1, TEFM, RFPL4B, OR1L6, MTERF4, ATXN7L3B, EHMT1, ELP4, ZNF335, GNAT1, CYB5R4, ATP5PO, PRKAG1, BCL11B, CARS2, SLC4A5, PARN, HNRNPUL2, TIGD1, ZNF174, THUMPD1, HK2,
COA5, CCDC87, TRIM28, SOX11, FLII, ZNF658, SP9, H2BC21, FBXO47, SLC2A1, YWHAZ, TAF1A, PCDHA2, H2BC10, ISYNA1, TUBD1, TMA7, TEAD4, HOXD13, PIK3CA, HSPA8, SP2, OGDH, COX6B1, FOXL2,
TAF5L, DIPK1A, YPEL1, PITRM1, PPP1CC, NDUFA5, TSPOAP1, LSM10, CFB, STAG1, DCPS, TAF6L, ANGPT1, GOLGA6L6, FLI1, MRPL48, H2BC12, TMC8, ADSS2, ZBED11, TDP2, WDR86, PSME2, ZFHX4, AP1G2,
NIPBL, MPHOSPH6, ZC3H10, OR2A4, ZBTB34, COA3, LIG1, DTD2, SKI, TM2D2, SLC30A9, NDUFB2, MGAT1, CHLSN, MRPL1, FANCF, RNF123, CORO6, MRPL22, VPS54, STXBP1, FURIN, CTAGE9, EMC2, MRPL37,
PRR7, GPAT2, UBE2T, BLTP2, PTCD1, WSB2, BLTP3A, TMEM200B, CIT, MRPS28, EAPP, BRIP1, BICD2, MRPL47, RBM4, PPP1R14B, NDUFS8, H2BC5, CHTF18, RAD1, TRIM8, CS, SENP1, GGT1, RPUSD3,
RAVER1, SETD1B, MEGF6, CDK4, CLUH, RFWD3, ATPAF2, MAPKAP1, COX10, MARK2, COQ5, NDUFA9, ESPN
